Organism: Mus musculus
Source: Gene Ontology annotations
Aspect: biological process
Evidence codes: IBA biological aspect of ancestor; IDA direct assay; IEA electronic annotation; IGI genetic interaction; IMP mutant phenotype; ISO sequence orthology

Genes annotated directly (21):
- Nf1 (neurofibromin 1): acts upstream of or within, IGI with Kras (regulates synaptic transmission, GABAergic) PMID:11793011
- Kras (Kras proto-oncogene, GTPase): acts upstream of or within, IGI with Nf1 (regulates synaptic transmission, GABAergic) PMID:11793011
- Plcl2 (phospholipase C-like 2): acts upstream of or within, IGI with Plcl1 (occurs in hippocampal neuron) PMID:16754670 | involved in, IEA; IBA
- Slc38a1 (solute carrier family 38, member 1): involved in, IMP PMID:31050701
- Pten (phosphatase and tensin homolog): acts upstream of or within, IMP PMID:24875179
- Baiap3 (BAI1-associated protein 3): involved in, IMP PMID:23698091
- Dbi (diazepam binding inhibitor): acts upstream of or within, ISO
- Oprl1 (opioid receptor-like 1): involved in, ISO
- Drd2 (dopamine receptor D2): acts upstream of or within, IGI with Adora2a PMID:10934242; IMP (regulates synaptic transmission, GABAergic) PMID:15080900; IMP (regulates synaptic transmission, GABAergic) PMID:15489038
- Cntnap4 (contactin associated protein-like 4): involved in, IMP PMID:24870235; IEA
- Phf24 (PHD finger protein 24): acts upstream of or within, IMP PMID:25242222
- Plcl1 (phospholipase C-like 1): acts upstream of or within, IMP PMID:15464766; IGI with Plcl2 (occurs in hippocampal neuron) PMID:16754670 | involved in, IBA; IEA
- Cln3 (CLN3 lysosomal/endosomal transmembrane protein, battenin): involved in, IMP PMID:29135436
- Crh (corticotropin releasing hormone): involved in, ISO; IEA
- Pnoc (prepronociceptin): involved in, ISO; IEA
- Nisch (nischarin): involved in, ISO
- Npas4 (neuronal PAS domain protein 4): involved in, IMP PMID:18815592
- Cnr1 (cannabinoid receptor 1): involved in, ISO
- Usp46 (ubiquitin specific peptidase 46): involved in, IMP PMID:19465912
- Kcnk2 (potassium channel, subfamily K, member 2): involved in, IDA PMID:22726831
- Cntnap2 (contactin associated protein-like 2): involved in, IEA

Further genes annotated to more specific terms (31):
Nrxn1 Ca7 Nalcn Mdga1 Cnr2 Drd4 Nps Nlgn1 Tacr1 Bdnf Nlgn2 Zdhhc12 Cckbr Adora1 Grik1 Tac1 Hap1 Npy5r Gabrb3 Htr1b Slc6a1 Erbb4 Prkce Zdhhc3 Oxtr
Adora2a Adra1a Crhr1 Kif5b Stxbp1 Ca2

GO term: regulation of synaptic transmission, GABAergic
Any process that modulates the frequency, rate or extent of GABAergic synaptic transmission, the process of communication from a neuron to another neuron across a synapse using the neurotransmitter gamma-aminobutyric acid (GABA).
Identifier: GO:0032228
Parent terms: is a modulation of chemical synaptic transmission
Regulates: regulates synaptic transmission, GABAergic
Child terms with annotated genes: negative regulation of synaptic transmission, GABAergic (12); positive regulation of synaptic transmission, GABAergic (21)
